SOX30 (SRY-box transcription factor 30)
Homo sapiens, ChEA3 tissue library, adipose

Content: genes co-expressed with the factor in samples of this tissue

Co-expressed genes (300):
RPL29P19, GALNT5, LRRC43, PIERCE2, C17orf100, GRIN2D, SERP2, DYNLT1, ITM2C, NT5DC2, MORN4, RTL8B, ARF4, CFAP184, ATXN10, MYDGF, CREB3L1, TMEM240, NAT14, SSR4P1, TFG, CKAP4, MAGED4B, REXO2, DYNLT2B,
TMED9, THAP10, EMILIN1, ENTREP3, IFI27L2, LOXL1, PDIA5, CH507-236L23.2, CH507-338C24.2, ARL3, WNT5A, RP11-452G18.2, GAR1, ULBP2, AC098614.2, MTX1LP, AC108463.2, PRAF2, OR1J4, PFN2, ARID3C, CTD-2616J11.11, RP11-302B13.1, RPS2P46, CBX1,
NRSN2, LOX, RP11-73M18.2, KDELR2, TOR1A, TSLIG3A, ST6GALNAC5, S100A3, FKBP1B, COL7A1, RP11-420L9.2, BASP1, LRRC42, RAI14, QPCT, UCN2, RTL8C, BEX3, SEC13, CLIP3, EFEMP2, MAGED1, OSTC, PRPH2, COL5A1,
FGF5, PPIC, MARCHF4, RAB13, DEGS1, CT62, KLF16, CDC42EP5, GPX7, SLC35A2, IFNWP2, CERCAM, WNT16, PLOD1, ANKRD13C-DT, P3H3, TMEM263, SMARCA1, PPM1AP1, LDOC1, PCOLCE, FRMPD4, DDOST, RPL23AP49, P3H1,
SEC61G, TMEM171, RGS7, YIPF5, TPM4, EVA1A, MYPOP, LRRIQ1, FKBP10, C8orf48, CENPS, ANKRD34A, AFP, ETV2, IKBIP, SOX12, ADAM19, PLEKHN1, TPM2, HSBP1, DAP, RP11-359E7.3, DDAH1, AC018755.16, EIF2S2,
BAX, ANKRD2, PGAM1, CALU, TCEAL9, TRPV4, MSL3B, FOXD1, PDIA3, PDLIM4, RHOQP1, VEGFC, KDELR1, RPL17P50, C11orf24, CHN1, CHID1, KIF3C, TSPAN17, CCNE1, MAGED4, RPL23AP7, ERCC2, CDK2AP1, MFAP2,
WNK4, ZSWIM5P2, SLC39A7, SEC61B, REXO4, MPRIPP1, CDK7, ASPHD1, RRAGA, PREP, YIPF3, RP11-613M5.2, RPS2P7, RAB3B, SERPINH1, PDZD11, LOXL2, PHETA2, WASF1, PTX3, AC112497.1, LCTL, FAM3C2P, UXS1, OPN3,
FBLIM1, PIH1D2, SLC35B2, ARMCX2, C9orf50, GPX8, TMEM132A, MB21D2, HSD11B1L, ALPK2, SERINC2, AC112198.1, LRRC8E, DUX4L50, PSMB2, CCIN, CRABP2, P3H4, RELL2, IGF2BP2, RP11-530A18.1, TMEM190, HSCB, YKT6, APCDD1L,
GARS1, RPL14P1, AC004967.7, TRPC4, PDAP1, RABIF, CHST10, VKORC1, FBXW9, ULBP1, VWDE, RP11-318K12.3, ZFP69B, KDELR3, MIF, BTG4, COL3A1, PRSS12, P4HA2, CNN2, CCR10, EMC7, ELOVL4, COMT, C11orf68,
PRR16, P4HB, GOLM1, COPB2, CUTA, RPSAP15, COL1A1, TSPAN5, COL6A1, ATP6V1G2, AP2S1, IGF2BP3, ATP5IF1, MEX3A, PLIN3, ZBTB12, CTPS1, DEPDC7, TWNK, MEIS3P2, NUCB2, KPTN, CCNK, ELAVL1, FN1,
MICAL2, FKBP14, C12orf75, RP11-501C14.7, ACTN1, FTCD, SERPINB7, ZNF425, CDR2L, TAX1BP3, DIRC1, GTF2F2, SLC39A13, SWI5, HDGFP1, EID2, TGFB1I1, CLEC11A, COL5A2, HMBS, CPLANE2, HARBI1, ZNF165, TIMM8AP1, MRPL33,
MAGED2, GDNF, RPS2P55, RP4-657E11.10, GARIN5A, LOXL3, PRDM12, GREM1, FZD2, PYCR1, RGMB, MRC2, RAD51, EEF1B2P3, TOB2P1, CFAP300, TLCD3A, HNRNPA1P10, TMEM81, S100A16, FHL3, SPATA2, SCRN1, FKBPL, SEC61A1
